GO term: methylammonium channel activity
Species: Canis lupus familiaris
Database: Gene Ontology annotations
Description: Enables the energy-independent facilitated diffusion of methylammonium through a transmembrane aqueous pore or channel. Methylammonium is CH3NH2.
Identifier: GO:0015264
Parent terms: is a methylammonium transmembrane transporter activity; is a channel activity
Aspect: molecular function
Evidence codes: IEA electronic annotation

Genes annotated directly (1):
- AQP8 (aquaporin 8): enables, IEA
